# CD40 receptor complex

Organism: Sus scrofa
Source: Gene Ontology annotations
Aspect: cellular component
Evidence codes: IBA biological aspect of ancestor; IEA electronic annotation

A protein complex that contains at least CD40 (a cell surface receptor of the tumour necrosis factor receptor (TNFR) superfamily), and other signaling molecules.

Genes annotated directly (1):
- CD40 (CD40 molecule): part of, IBA; IEA

Genes annotated directly: part of, IEA (6):
- BIRC2 (baculoviral IAP repeat containing 2)
- HTRA2 (HtrA serine peptidase 2)
- RNF31 (ring finger protein 31)
- TRAF2 (TNF receptor associated factor 2)
- TRAF5 (TNF receptor associated factor 5)
- TRAF6 (TNF receptor associated factor 6)

Identifier: GO:0035631
Parent terms: is a plasma membrane signaling receptor complex
